# regulation of neuron projection development (GO:0010975)

Organism: Drosophila melanogaster
Source: FlyEnrichr library GO Biological Process 2018
Set type: genes annotated to a Gene Ontology biological process

Genes (36):
- Abl (Abl tyrosine kinase)
- Adf1 (Adh transcription factor 1)
- Akt (Akt kinase)
- Cdc42 (Cell division cycle 42)
- comm (commissureless)
- DAAM (Dishevelled Associated Activator of Morphogenesis)
- Dscam1 (Down syndrome cell adhesion molecule 1)
- eve (even skipped)
- Fitm (Fat storage inducing transmembrane protein)
- fra (frazzled)
- fry (furry)
- ham (hamlet)
- Kr-h1 (Kruppel homolog 1)
- LIMK1 (LIM domain kinase 1)
- mas (masquerade)
- mora (morgana)
- Pak (p21-activated kinase)
- Pak3 (Pak3)
- pbl (pebble)
- Pi3K92E (Phosphatidylinositol 3-kinase 92E)
- Pten (Phosphatase and tensin homolog)
- Rac1 (Rac1)
- Rac2 (Rac2)
- Rho1 (Rho1)
- RhoGAPp190 (Rho GTPase activating protein p190)
- RhoGEF2 (Rho guanine nucleotide exchange factor 2)
- rictor (rapamycin-insensitive companion of Tor)
- robo1 (roundabout 1)
- Rok (Rho kinase)
- sif (still life)
- ssh (slingshot)
- stan (starry night)
- trc (tricornered)
- Trim9 (Tripartite motif containing 9)
- trio (trio)
- twf (twinfilin)
